18849563-SuppTable5a
Homo sapiens, Harmonizome dataset GeneSigDB Published Gene Signatures

Study: PMID:18849563
Link: http://genesigdb.org/genesigdb/signaturedetail.jsp?signatureId=18849563-SuppTable5a
Set type: PubMedID
Association: gene-PubMedID associations by PubMedID of publication reporting gene signature
Measurement: association by data aggregation

Genes (73):
IFT20, RBBP6, PYROXD1, SLC12A3, SOX4, KIT, HMGN3, IL24, ZNF44, CR1, GTF2H2C, MIR568, ADCYAP1, APOBEC1, KLHL22, LTBP4, ZNF248, PPP3CC, HHEX, AUNIP, LRP5, RUNX1T1, MYT1, MS4A1, LMAN1L,
MTARC2, KANK3, EI24, PYHIN1, H2AJ, LUC7L3, ARHGEF12, CHRNB3, PGA5, SEPHS1, SPAM1, IGHG1, WBP4, SH3GL3, TNFSF18, PPP1R3C, ZNF302, PNISR, RCBTB1, KPNA1, RHOT1, ATXN3, NSMCE4A, ADAMDEC1, ABHD6,
AMIGO2, PTCH1, GPR52, QKI, MECP2, NAA35, KLHDC10, COL10A1, ANKRD6, BUB1, LARP7, MCUR1, ZNF204P, APBB2, HPGD, DLC1, GOLGA8B, UBTF, SLC2A3, LGALS8, ZNF177, RDH14, ELP1
